GO term: regulation of cholesterol transport
Species: Bos taurus
Database: Gene Ontology annotations
Description: Any process that modulates the frequency, rate or extent of the directed movement of cholesterol into, out of or within a cell, or between cells, by means of some agent such as a transporter or pore.
Identifier: GO:0032374
Parent terms: is a regulation of sterol transport
Regulates: regulates cholesterol transport
Child terms with annotated genes: regulation of cholesterol efflux (18); negative regulation of cholesterol transport (4); positive regulation of cholesterol transport (16); regulation of intracellular cholesterol transport (5); regulation of cholesterol import (2); regulation of reverse cholesterol transport (1)
Aspect: biological process
Evidence codes: IEA electronic annotation

Genes annotated directly (2):
- APOA4 (apolipoprotein A4): involved in, IEA
- OSBPL6 (oxysterol binding protein like 6): involved in, IEA

Further genes annotated to more specific terms (28):
- APOA1 (apolipoprotein A1)
- ABCB4 (ATP binding cassette subfamily B member 4)
- NR1H3 (nuclear receptor subfamily 1 group H member 3)
- APOA2 (apolipoprotein A2)
- NAXE (NAD(P)HX epimerase)
- NUS1 (NUS1 dehydrodolichyl diphosphate synthase subunit)
- GPS2 (G protein pathway suppressor 2)
- EEPD1 (endonuclease/exonuclease/phosphatase family domain containing 1)
- SIRT1 (sirtuin 1)
- ABCA3 (ATP binding cassette subfamily A member 3)
- SHH (sonic hedgehog signaling molecule)
- ABCA2 (ATP binding cassette subfamily A member 2)
- LIPG (lipase G, endothelial type)
- ABCA5 (ATP binding cassette subfamily A member 5)
- ARV1 (ARV1 homolog, fatty acid homeostasis modulator)
- SCP2 (sterol carrier protein 2)
- MAPK3 (mitogen-activated protein kinase 3)
- ADIPOQ (adiponectin, C1Q and collagen domain containing)
- APOC2 (apolipoprotein C2)
- TTC39D (tetratricopeptide repeat domain 39D)
- ABCA12 (ATP binding cassette subfamily A member 12)
- ABCA13 (ATP binding cassette subfamily A member 13)
- PTCH1 (patched 1)
- TTC39B (tetratricopeptide repeat domain 39B)
- APOE (apolipoprotein E)
- NR1H2 (nuclear receptor subfamily 1 group H member 2)
- LAMTOR1 (late endosomal/lysosomal adaptor, MAPK and MTOR activator 1)
- TMEM97 (transmembrane protein 97)
